Organism: Homo sapiens
Source: Harmonizome dataset GO Molecular Function Annotations 2015
Set type: molecular function

Genes (21):
GPR87, P2RX6, P2RY13, P2RY4, P2RY8, P2RX1, P2RY11, P2RX3, P2RY1, PTAFR, GPR34, P2RX2, P2RY10, P2RY2, P2RX5, P2RX7, P2RY14, P2RX4, P2RY12, P2RY6, GPR171

Gene set: nucleotide receptor activity
Combining with a nucleotide and transmitting the signal from one side of the membrane to the other to initiate a change in cell activity. A nucleotide is a compound that consists of a nucleoside esterified with a phosphate molecule. (Gene Ontology, GO_0016502)
Link: http://amigo.geneontology.org/amigo/term/GO:0016502
